Organism: Homo sapiens
Source: Harmonizome dataset GeneRIF Biological Term Annotations
Set type: biological term
Association: gene-biological term associations from literature-supported statements describing functions of genes
Measurement: association by literature curation

Genes (43):
ADAM22, AHR, AR, ARNT, CYP1A1, CYP1A2, CYP2C9, EP300, ERBB2, ESR1, ETS2, HNF4A, HOXC11, IL6, KLK3, MYBBP1A, MYC, NBN, NCOA1, NCOA2, NCOA3, NR1I2, NR1I3, NR3C1, NR5A1,
PARD6B, PGR, PPARGC1A, RARA, RB1, RXRA, SERPINE1, SFTPB, SLIRP, SPEN, SRA1, SRC, STAT3, SUMO1, TGFB1, TP53, TWIST1, VDR

Set: src1
